# phenylethanolamine N-methyltransferase activity (GO:0004603)

Organism: Homo sapiens
Source: miEAA, GO Annotations indirect mature

microRNAs (1):
hsa-miR-26b-5p
